# colonic pseudo-obstruction

Organism: Homo sapiens
Source: Harmonizome dataset DISEASES Text-mining Gene-Disease Association Evidence Scores
Set type: disease
Association: gene-disease associations from automated text-mining of biomedical literature
Measurement: association by text-mining

Genes (13):
- ACHE (acetylcholinesterase (Yt blood group))
- HTR4 (5-hydroxytryptamine receptor 4)
- MLNR (motilin receptor)
- BCHE (butyrylcholinesterase)
- KCNMA1 (potassium calcium-activated channel subfamily M alpha 1)
- MLN (motilin)
- HSPG2 (heparan sulfate proteoglycan 2)
- CD59 (CD59 molecule (CD59 blood group))
- CALB2 (calbindin 2)
- LCK (LCK proto-oncogene, Src family tyrosine kinase)
- ITGA2 (integrin subunit alpha 2)
- SYP (synaptophysin)
- B2M (beta-2-microglobulin)
